Iloperidone
Homo sapiens, Enrichr library MAGMA Drugs and Diseases

Set type: genes mapped to variants associated with a trait
Resource: https://github.com/nybell/drugsets/tree/main/DATA/GENESETS

Genes (16):
DRD1, HTR1A, HTR2A, DRD4, NUBPL, HTR7, ADRA2C, CERKL, ADRA1A, HRH1, NRG3, CELF4, CYP2D6, DRD2, DRD3, HTR6
